Organism: Macaca mulatta
Source: Gene Ontology annotations
Aspect: biological process
Evidence codes: IEA electronic annotation

Genes annotated directly (1):
- EDN2 (endothelin 2): involved in, IEA

GO term: cell tip growth
Growth that occurs specifically at the tip of a cell.
Identifier: GO:0009932
Parent terms: is a unidimensional cell growth
